Polyostotic fibrous dysplasia
Homo sapiens, Orphanet rare diseases and associated genes

Identifier: ORPHA:93276
Parent terms: is a Fibrous dysplasia of bone

Associated genes (1):
- GNAS (GNAS complex locus): disease-causing somatic mutation(s), PMID:10535539 PMID:10646121
